# myofilament

Organism: Homo sapiens
Source: Harmonizome dataset COMPARTMENTS Curated Protein Localization Evidence Scores
Set type: cellular component
Association: protein-cellular component associations by integrating evidence from manual literature curation
Measurement: association by literature curation

Any of the smallest contractile units of a myofibril (striated muscle fiber). (Gene Ontology, GO_0036379)

Genes (20):
TNNT2, ACTA1, TNNC2, TNNI3, TNNI2, TNNT3, TNNC1, TPM3, TNNT1, TTN, MYOM1, TPM1, TPM2, TPM4, MYBPC3, TMOD4, TRIM32, TNNI1, FHOD3, TMOD3
